Mycolicibacterium flavescens: curated Gene Ontology annotations
Source: UniProt-GOA
Evidence codes: ISS sequence or structural similarity

cytoplasm (cellular component, GO:0005737)
- gyrA (DNA gyrase subunit A): located in, ISS
